Signature: Viral_Zhu03_13genes
Species: Homo sapiens
Database: GeneSigDB
Description: Table 2. IFN-alpha?Induced Gene Expression Profile in Huh7 and HCV Replicon Cells NOTE. The fold change is compared with the cells without IFN-alpha treatment
Tissue: Viral
Study organism: Human
Platform: Custom cDNA Array
Source paper: PMID 12717400, Table21

Genes (13):
- ISG15 (ISG15 ubiquitin like modifier)
- IFIT1 (interferon induced protein with tetratricopeptide repeats 1)
- IFI6 (interferon alpha inducible protein 6)
- IFITM1 (interferon induced transmembrane protein 1)
- OASL (2'-5'-oligoadenylate synthetase like)
- SP110 (SP110 nuclear body protein)
- IFITM3 (interferon induced transmembrane protein 3)
- STAT2 (signal transducer and activator of transcription 2)
- IFITM2 (interferon induced transmembrane protein 2)
- IFI27 (interferon alpha inducible protein 27)
- MX1 (MX dynamin like GTPase 1)
- IFIT2 (interferon induced protein with tetratricopeptide repeats 2)
- CXCL10 (C-X-C motif chemokine ligand 10)
